# ARL3

Organism: Homo sapiens
Source: Harmonizome dataset Pathway Commons Protein-Protein Interactions
Set type: interacting protein
Association: protein-protein associations from low-throughput or high-throughput protein-protein interaction data
Measurement: association by data aggregation

ADP-ribosylation factor-like 3. ADP-ribosylation factor-like 3 is a member of the ADP-ribosylation factor family of GTP-binding proteins. ARL3 binds guanine nucleotides but lacks ADP-ribosylation factor activity. [provided by RefSeq, Jul 2008] (NCBI Entrez Gene Database, 403)

Genes (16):
- ARL2BP (ARF like GTPase 2 binding protein)
- BSND (barttin CLCNK type accessory subunit beta)
- GOLGA4 (golgin A4)
- LRIF1 (ligand dependent nuclear receptor interacting factor 1)
- NRF1 (nuclear respiratory factor 1)
- PDE6D (phosphodiesterase 6D)
- RIF1 (replication timing regulatory factor 1)
- RP1L1 (RP1 like 1)
- RP2 (RP2 activator of ARL3 GTPase)
- TBCD (tubulin folding cofactor D)
- TLE1 (TLE family member 1, transcriptional corepressor)
- TP53 (tumor protein p53)
- TUBA1A (tubulin alpha 1a)
- UBC (ubiquitin C)
- UBR1 (ubiquitin protein ligase E3 component n-recognin 1)
- UNC119 (unc-119 lipid binding chaperone)

Link: http://www.ncbi.nlm.nih.gov/gene/403
